Organism: Homo sapiens
Source: Alliance of Genome Resources disease annotations
Evidence codes: IEA electronic annotation

Associated genes (1):
- MIR222 (microRNA 222): marker via orthology, IEA based on Mir222 (Rno)

Further genes annotated to more specific terms (9):
PAX7, CAD, CDKN2A, FOXO1, SLC67A1, PAX3, DICER1, ANGPT2, ASPSCR1

Disease: skeletal muscle cancer
Identifier: DOID:4043
Synonyms: malignant tumor of skeletal muscle
Parent terms: is a skeletal muscle neoplasm; is a muscle cancer
Child terms with annotated genes: rhabdomyosarcoma (8); alveolar soft part sarcoma (1)
